Organism: Mus musculus
Source: Gene Ontology annotations
Aspect: molecular function
Evidence codes: IBA biological aspect of ancestor; IEA electronic annotation; ISO sequence orthology; ISS sequence or structural similarity

Genes annotated directly (6):
- Atrx (ATRX, chromatin remodeler): enables, ISO
- Ercc6l (excision repair cross-complementing rodent repair deficiency complementation group 6 like): enables, ISS; IBA; IEA; ISO
- Fbh1 (F-box DNA helicase 1): enables, ISO; IEA
- Hltf (helicase-like transcription factor): enables, ISS; IEA; ISO
- Rad54b (RAD54 homolog B (S. cerevisiae)): enables, IBA; IEA; ISO PMID:16428451
- Rad54l (RAD54 like (S. cerevisiae)): enables, IBA

GO term: DNA translocase activity
Generation of movement along a single- or double-stranded DNA molecule, driven by ATP hydrolysis.
Identifier: GO:0015616
Parent terms: is a ATP-dependent activity, acting on DNA
